Q fever
Rattus norvegicus, Alliance of Genome Resources disease annotations

A primary bacterial infectious disease that is a zoonotic infectious disease affecting multiple organs, has material basis in Coxiella burnetii, which is transmitted by inhalation of air contaminated by barnyard dust containing dried placental material, birth fluids, or excreta of infected herd animals, transmitted by ingestion of contaminated milk, transmitted by tick bites and transmitted by contact with infected person. The infection has symptom fever, has symptom headache, has symptom cough, has symptom pleuritic chest pain, has symptom myalgia and has symptom arthralgia.

Identifier: DOID:11100
Synonyms: Acute Q Fever; Acute Q Fevers; Chronic Q Fever; Chronic Q Fevers; Coxiella burnetii Fever; Coxiella burnetii Fevers
Parent terms: is a primary bacterial infectious disease; is a Gram-Negative Bacterial Infections
Evidence codes: IEA electronic annotation

Associated genes (1):
- Ada (adenosine deaminase): marker via orthology, IEA based on ADA (Hsa)
